Golgi to plasma membrane transport (GO:0006893)
Caenorhabditis elegans, WormEnrichr library GO Biological Process AutoRIF Predicted zscore

Set type: genes predicted for the term from their co-expression with genes already linked to it

Genes (200):
aat-3, abts-3, acy-1, acy-3, aex-3, apa-2, apt-9, arcp-1, atgp-1, B0198.3, bam-2, bris-1, bug-1, C03H5.6, C11E4.6, C26D10.6, C29H12.6, C34F6.10, camt-1, ccb-1, cdh-1, cdh-9, cdka-1, cest-19, cfi-1,
cha-1, che-12, che-2, che-3, cmk-1, cpna-5, ctbp-1, cutl-26, daf-19, ddr-1, ddr-2, dep-1, dgk-1, dgk-5, dip-2, dmsr-8, dnbp-1, dyn-1, eat-6, egl-10, egl-19, egl-2, egl-30, egl-8, ephx-1,
exc-5, exc-7, exp-2, F07C6.4, F10E7.9, F25F8.1, F28C1.3, F28E10.1, F32B5.7, F54E4.3, fln-2, fmi-1, fmil-1, frm-3, frpr-19, gar-2, gbb-1, gbb-2, gid-2, glb-25, glc-3, gogo-1, gpa-7, gpb-1, H10E21.5,
H11E01.3, hda-4, hif-1, hlb-1, inx-1, jac-1, jip-1, jnk-1, K05F1.6, K09F5.6, kcc-2, kcnl-1, kin-29, klc-2, klp-4, lad-2, ldb-1, lev-10, lgc-39, lim-4, lin-14, lin-2, lin-59, lst-6, madd-2,
madd-4, magi-1, mapk-15, marc-5, max-1, mca-3, mfsd-6, mig-39, mpz-1, nep-21, nlr-1, nrx-1, nsf-1, olrn-1, osm-1, pag-3, par-1, pde-4, pitp-1, pkc-1, plc-1, plx-1, plx-2, prhg-1, prmn-1,
ptp-1, ptp-3, qui-1, R07E4.1, rbc-1, rbf-1, rga-9, rgs-6, rhgf-1, rig-1, rig-3, rimb-1, rpm-1, rrc-1, sad-1, seb-3, shn-1, shw-1, sipa-1, slo-1, sma-9, spc-1, sto-2, syd-1, syg-1,
T28D6.4, tax-6, tol-1, tpa-1, trk-1, ttx-1, tub-2, twk-17, twk-2, tyra-3, unc-1, unc-10, unc-104, unc-11, unc-116, unc-13, unc-14, unc-16, unc-18, unc-2, unc-26, unc-33, unc-36, unc-41, unc-43,
unc-44, unc-53, unc-58, unc-7, unc-70, unc-73, unc-79, unc-86, unc-9, vab-1, vps-50, W03G11.4, wdfy-3, Y43F8C.3, Y50D7A.8, Y54G2A.26, Y64G10A.7, Y73F8A.5, Y9C2UA.1, zag-1, zfh-2, zfp-1, ZK265.7, ZK287.1, zoo-1
